12623842-Table2
Homo sapiens, Harmonizome dataset GeneSigDB Published Gene Signatures

Study: PMID:12623842
Link: http://genesigdb.org/genesigdb/signaturedetail.jsp?signatureId=12623842-Table2
Set type: PubMedID
Association: gene-PubMedID associations by PubMedID of publication reporting gene signature
Measurement: association by data aggregation

Genes (66):
PLXNB3, EIF4A3, RECQL5, NFIX, CD46, DUSP1, TNK2, DSG1, GAS2, IGKC, PBX1, LTA, UBE4A, CTSB, PRKD2, FMO5, CUL4A, MMP12, ZMYM2, HSD17B2, NFE2L3, CCL3, MXI1, RB1, LAMB3,
RPL4, SCN1B, LTBP4, NR2C1, ALG8, EDN3, RBL2, BPHL, MYB, FGR, PNPLA6, SMARCA1, GSTM5, ELAVL4, CDC42EP3, RHOG, DDR1, CTNNB1, CYB5A, SH3GL2, SAMHD1, ANKS1A, NFKB1, ABCD4, SIAH2,
NECTIN2, AXL, SLC44A1, LMNA, GAS2L1, CDSN, HYAL1, EXT1, BMP2, CSNK2A2, PRKCI, UBE3A, CDK1, TJP2, ZNF331, TGFB3
